Organism: Homo sapiens
Source: Harmonizome dataset GDSC Cell Line Gene Expression Profiles
Set type: cell line
Association: gene-cell line associations by differential expression of gene across cell lines
Measurement: gene expression by microarray

High expression (459):
FXYD7, CADM4, MPZ, PRR4, SEC14L5, HLA-DOA, CALR, FXYD5, CSRP1, RPN1, HSP90B1, FKBP2, GAS7, ABCB4, MICAL3, GRIK2, TF, PPIB, HLA-DRB1, DAG1, ITPK1, S100B, MCAM, MAP3K11, ETFB,
NUCB1, C1QTNF3, NIPAL3, SIL1, ADD3, MIA, SH3PXD2A, HLA-DMA, HLA-DQB1, MMP17, UGGT1, PTDSS2, PDIA4, CRELD2, ST8SIA5, CNP, CSPG4, SERPINA3, RXRG, KCNJ13, CDH19, DERL2, VPS13D, LARGE1, UBQLN3,
GABRA6, UBC, EXTL1, LRRC23, P4HB, ST3GAL4, GPR32, MAP2K2, CYP2C19, REM1, TOM1, SARAF, NRIP2, MARCHF2, CYP17A1, PRKCSH, SASH1, PDIA6, KLKB1, SLC6A13, HLA-A, RNASE1, BLOC1S1, ANO10, CTNNA1,
HLA-DQA1, HLA-DPB1, SVIL, LAMA4, SRGAP2, BACE2, SLC9A3, HLA-E, LOC390998, IL1RAPL2, APOD, DNAJB2, MYH13, CRYBG2, SPIN2A, G6PC3, ARSB, FKBP9, CANX, MFGE8, GPR132, CD5L, OR11A1, PLEKHA4, FOXD3,
EDF1, COX7A1, SERPINB6, ARAF, SERPINE2, GMPPA, CYP3A4, VENTXP1, DGCR6L, AP2S1, MLH3, P2RX7, CD101, CHPF, CHRNB2, FBXO7, GP1BA, TIGD6, IPO13, MMP15, PICK1, SLCO1C1, DNAJC3, LRRTM4, LTBP3,
CD59, SEMA3B, LRPAP1, SMPD1, SORBS2, GABARAP, PYGB, CTSF, CDK3, TIMP2, WWTR1, MPG, SYNM, RPN2, TAF10, TEX13A, NDUFA3, SLC1A4, PLP1, SKP1, IL1RAPL1, GSN, GPN2, MX2, A2M,
GDNF, PHLDA3, NAGPA, NAALADL1, MRPS18A, FAM13C, NFIC, FOLH1B, NPTX1, PMP22, KIAA0894, CD74, CCL2, B3GALT4, CSH1, OLIG2, ABCB9, CD63, HLA-DPA1, SLC25A44, SLC4A3, HMG20B, PTPRZ1, STXBP6, DNAH9,
HYOU1, INPP5F, CERS4, BET1L, COTL1, ELOB, FOLH1, OR2B6, ARHGAP35, IGFALS, FBP2, PDIA3, LMNA, NDUFB2, CERT1, C1QTNF1, HEXA, ZNHIT1, COL18A1, COPZ2, FOXE3, SIRT2, PRKCG, MAN2B1, INSRR,
ATP6V0E1, BIN3, PLA2G4C, OS9, NENF, WARS1, ARL2, SULT1B1, EHD3, PGPEP1, MATN2, S100A13, ASPA, RENBP, TMED9, H2BC13, CYP3A43, BFSP1, RCVRN, UQCR11, TMEM50B, WDR13, NPC2, SNRNP35, CITED1,
NGFR, OLFML2A, STAB1, B3GAT3, CNPY2, HLA-B, AMD1, CCL23, PCDHGA1, ESRRB, MMP16, TTC21B, GAL3ST4, TIMP1, RASL12, ZNF460, TAOK2, FCN2, PRELP, FBXL15, TMSB10, FCGR2A, GPR17, CTDNEP1, IBSP,
THAP7, ANGPTL7, PROP1, TSSK2, POMT1, NAGLU, CYP27A1, KCNN4, ARL6IP4, MBL2, CCL13, H2AC15, STX8, MLEC, FST, GPAA1, EPO, RPLP0, PLOD3, DGKQ, KRT12, EMP3, FXYD1, AGPAT1, RPL13A,
KLF1, KRTAP5-9, CCDC121, CHMP7, ARVCF, MOSPD2, TEX13B, RHBDF1, SCAMP4, CUEDC2, PSMB4, SOX10, ZMAT3, CNNM2, TBC1D17, EXOC3, SLC12A9, STK10, CPA1, KRTAP4-7, PDIA2, CLEC10A, PSORS1C1, TRAF1, LAMP1,
EMILIN1, MICALL2, THTPA, SDF4, MCOLN1, CHRNB4, CPN2, SOX21, PRKD1, PIP4K2B, UBXN6, FABP7, OR10C1, MINDY1, IKZF4, COA3, UBTF, ITIH5, TMEM143, VNN3P, ONECUT1, NCDN, CRTAC1, MYOZ2, TRH,
GSK3A, S100A1, RGR, ABHD2, CLEC4M, RGS9, KAT2B, CYLC1, GLB1L, HTR7P1, ADAM30, RPS6KA2, CYP2A6, MS4A6A, SCARB1, PRNP, FNTB, HLA-DRA, CRHR2, SZT2, ZHX3, STARD13, PC, CD40LG, TMEM121,
FOXL1, CDC14B, EXOSC1, BEST1, AKAP4, GLRA1, AZGP1, TNFSF8, INPP4B, CAVIN3, CUTA, FIS1, DOLK, GNAT3, KLF9, CIITA, VEGFB, FKBP1A, SLC23A2, ENDOD1, ICAM1, DKK3, RNF25, ATP5ME, FTL,
PMP2, PSMD1, SLC6A8, GYPB, WDR45, MRPL40, KIR2DS5, ABL2, EIF3G, PLXNB3, KRT33B, H3C12, HOXA3, ADRA2A, FSHB, SRPX, GATA1, RNASEL, ZNF394, EIF3F, SCAMP3, PPP1R12B, TBX5, VAMP3, PGAP6,
KLHL22, COL16A1, HLA-G, TAOK3, NDUFA13, PFDN5, ERI3, NPFF, TOLLIP, OPCML, CETN1, KDM8, OR7A10, FOXP3, HDLBP, APP, AP3D1, R3HCC1, SUGP1, SSR4, CCAR2, FLT3LG, HABP4, LGALS1, NDOR1,
HLA-C, CYP7B1, TNNC2, RCN1, ATOSB, BACE1, GRIN2A, MED15, MS4A12, LZTS1, RPL37, CRISP2, AMDHD2, MUC7, UBTD1, CYP4A11, LILRA4, PYY, METRN, CD151, SCN1B, CEACAM3, BRSK2, PKNOX2, IFITM3,
TDRD12, CYBRD1, ECM1, CRYL1, ACRV1, GH1, EFR3B, CAMK4, TCF15

Low expression (441):
NEK4, NUP188, RCL1, HNRNPH3, TMPO, ARID4A, NUP153, YEATS4, BTAF1, DDX21, RAD21, GPSM2, HNRNPR, RASA2, EIF4A2, RFC3, TPX2, MPZL1, KHDRBS1, PIAS3, SRPK1, GDAP2, WWP2, ARL17A, PDHB,
XPO1, TCERG1, RBM12B, METAP1, CRLF3, MAGOH, NR2C1, FANCA, SMNDC1, MAPK9, STRN3, HERC4, CLINT1, NCAPG2, PAICS, ODC1, SOS1, SRP9, IQCB1, LYPLA1, CCDC51, KDM4C, SMC4, WEE1, DNA2,
KIF22, MAP2K1, NUP205, DPM1, CRYZL1, RFC4, HTATSF1, SLBP, PDSS1, CBR4, ISOC1, CASP8AP2, ZNF281, DNAJC9, WDR44, HIRA, TRMT13, XBP1, ZXDC, KIF2A, NDC1, YME1L1, FBXO5, MRPL18, OXSR1,
GCLM, PDS5A, ACTL6A, USP10, SPAG5, NCAPD3, UCHL5, PTPN2, DONSON, NKRF, LSM3, TAF4, RBM15B, WAPL, CDT1, SACM1L, ADNP, FNBP4, SNRK, WDHD1, MED1, CSE1L, USP14, ZCCHC8, FBXO34,
APPL1, KDM5C, BCCIP, GTF2E1, OPA1, AZIN1, KIF23, NR1D2, WAC, LIMS1, ANP32E, CKS1B, NUP107, ACTR3B, DKC1, CASD1, PFDN6, HNRNPK, PTPN11, HNRNPDL, RRN3, HPRT1, HSPA14, UBA2, RMI1,
ZNF107, HIGD1A, DDX46, VDAC2, MOB1A, H2BC7, ADIPOR1, ATAD2, YRDC, PDCD6IP, CDV3, CDC23, REPS1, MARCHF5, TRIT1, LIN7C, HMGB2, SRSF2, CEP76, NCK1, CTH, ITGB3BP, MCM2, CKS2, ZFAND1,
PPA1, PAXIP1, NFATC3, SMCHD1, ZBTB14, ELL, DR1, PRKCI, CDCA3, MTHFD2, SEH1L, SETD2, UBE2I, NAE1, UBR5, ALDH2, ANAPC1, SLC25A14, CUL2, STIL, SIAH2, KIF14, CKAP2, KCTD5, UBE2E1,
PMS1, RUSC1, ZBTB1, PFDN2, PSMG2, BMI1, HMGB3, KIN, MKRN2, HMGN4, CHMP1B, CKAP5, SLC25A20, ZNF143, NOL11, ABCA11P, SNX5, UCK2, GHITM, ECT2, KLHL23, GSE1, COX7A2L, PHF2, TMCO6,
ADSS2, TAF1A, BRD1, PDCD5, FOLR1, HNRNPH2, HNRNPAB, PPP2R5E, USP6NL, CDCA8, HOXA7, GK, KIF11, FBXL4, SOCS6, UAP1, SLC7A6, HSPE1, SMU1, RAN, EML4, ARFGEF1, CDK13, CNOT8, ERO1A,
NCOA6, DHX15, H2BC10, CARD8, SNRPA1, TACC3, CBFA2T2, MPHOSPH6, PIKFYVE, RASSF1, TOPBP1, APOOL, AGL, YIPF5, CDC25A, TRA2A, NDUFV2, CCP110, ACTR3, MAP3K7, HELLS, POLE2, ORC2, RBBP7, SP3,
QRICH1, NCOA4, SNRPB, NAA35, SPDL1, USP1, ZNF274, EIF2S3, SEPHS1, MAD2L1, KHDC4, FBXW2, MAML1, SUZ12, RAD54L, CYP20A1, GDI2, SIRT1, SRSF7, CCDC6, ATXN2L, SGPL1, RIMS3, MAPK13, NUP85,
GGNBP2, CTCF, SUV39H2, SLC15A2, RWDD3, WDR59, AURKA, PPP1R2, ZNF146, EIF4A3, PARG, PRIM1, UCKL1, ZWINT, EIF4E, SLC2A8, ABI1, TLK1, WDR82, MRPL39, EXOSC8, NAA16, HACD3, KLHL18, DDX3X,
GINS1, PIM1, ADK, RALGAPA1, PLK4, YTHDC2, PPP3R1, FBXL12, SOCS3, NPTN, WBP11, TRIP13, MRPS22, RPA3, SINHCAF, ZNF696, RBM39, MPC2, RAD17, REV1, VPS13A, MERTK, PCMTD2, MRPL3, MTPAP,
CHORDC1, MSH6, BBS4, PRDM2, PCLAF, SNRPF, RBM8A, CISD1, TYMS, STRAP, PUS7L, CAPZA1, UBE2NL, GCA, WASF1, AVL9, TAF7, PPP2R5C, SNX4, MST1L, OIP5, VPS26A, NRAS, TMEM14B, PAPOLA,
EMC8, EXO1, SLC29A1, HNRNPA2B1, PTP4A3, XIAP, DUS4L, FAM149B1, ARL6IP1, RACGAP1, LRBA, PIP5K1A, RBM38, GRPEL1, GNAI3, CD46, PTPN1, CEP135, MCM3AP-AS1, NBPF10, AGPAT5, MNAT1, EIPR1, PIGC, H2AZ2,
UBE2N, ESPL1, PAPSS1, SCAF8, DUSP11, DEK, ZC3H11A, PSPH, DLG1, IARS2, TRA2B, MELK, TAF2, NME6, ATP13A3, CPAP, CEP57, RNF4, KPNA4, CCNB1, BID, TMX1, DYRK1A, HNRNPD, GMPS,
PNN, AFG3L2, SMC1A, C2CD5, MOB4, SPRY1, GMCL1, USP3, RCHY1, NOL9, HNRNPC, LEMD3, YWHAH, RPP14, BUB3, EP400, ARFGAP3, OXR1, ANXA7, DENR, RCOR1, MTMR6, PPWD1, NAA30, BUB1,
TEX15, IP6K2, RNF34, ATF1, MDH1, UBE2K, PSME3, PRPS1, APH1A, LRPPRC, SRSF4, ATP11B, BCL7A, FTSJ1, NUP155, DVL3

Gene list: SK-MEL-24
disease: malignant melanoma (Cell Line Ontology, CLO_0009042)
